pericentric heterochromatin
Homo sapiens, miEAA, miRPathDB GO Cellular component mature

microRNAs (5):
- hsa-miR-100-5p
- hsa-miR-30a-5p
- hsa-miR-30b-5p
- hsa-miR-4491
- hsa-miR-4657
